# 16585221-Table1

Organism: Homo sapiens
Source: Harmonizome dataset GeneSigDB Published Gene Signatures
Set type: PubMedID
Association: gene-PubMedID associations by PubMedID of publication reporting gene signature
Measurement: association by data aggregation

Genes (16):
APOE, CADM1, CDKN2A, EDC3, ELOVL5, FGFR1, GLDC, LHX6, NEBL, OGFRL1, RDX, SLC2A3, SNTA1, SYCP2, UCHL1, ZBTB10

Study: PMID:16585221
Link: http://genesigdb.org/genesigdb/signaturedetail.jsp?signatureId=16585221-Table1
